# hsa-miR-370-5p

Organism: Homo sapiens
Source: ENCORI (starBase), predicted sites supported by Argonaute CLIP-seq

Targets (104):
- ABHD2 (abhydrolase domain containing 2, acylglycerol lipase)
- AC010323.1
- ACOX1 (acyl-CoA oxidase 1)
- AHCYL2 (adenosylhomocysteinase like 2)
- ANKRD17 (ankyrin repeat domain 17)
- ANKRD52 (ankyrin repeat domain 52)
- ANTXR2 (ANTXR cell adhesion molecule 2)
- ATL3 (atlastin GTPase 3)
- ATP1A2 (ATPase Na+/K+ transporting subunit alpha 2)
- AZIN1 (antizyme inhibitor 1)
- B4GALT5 (beta-1,4-galactosyltransferase 5)
- BBX (BBX high mobility group box domain containing)
- BCL7A (BAF chromatin remodeling complex subunit BCL7A)
- CBX5 (chromobox 5)
- CDIPT (CDP-diacylglycerol--inositol 3-phosphatidyltransferase)
- CDV3 (CDV3 homolog)
- COL5A1 (collagen type V alpha 1 chain)
- CRY2 (cryptochrome circadian regulator 2)
- DDX20 (DEAD-box helicase 20)
- EIF4H (eukaryotic translation initiation factor 4H)
- ESYT2 (extended synaptotagmin 2)
- ETS1 (ETS proto-oncogene 1, transcription factor)
- EZH1 (enhancer of zeste 1 polycomb repressive complex 2 subunit)
- FAM180A (family with sequence similarity 180 member A)
- FBXL16 (F-box and leucine rich repeat protein 16)
- FBXO28 (F-box protein 28)
- FLNB (filamin B)
- FOXP4 (forkhead box P4)
- GNPNAT1 (glucosamine-phosphate N-acetyltransferase 1)
- GPI (glucose-6-phosphate isomerase)
- HAPSTR1 (HUWE1 associated protein modifying stress responses)
- HIPK2 (homeodomain interacting protein kinase 2)
- IP6K1 (inositol hexakisphosphate kinase 1)
- KLF9 (KLF transcription factor 9)
- KLHDC10 (kelch domain containing 10)
- KPNA1 (karyopherin subunit alpha 1)
- LIF (LIF interleukin 6 family cytokine)
- LSAMP (limbic system associated membrane protein)
- LUC7L3 (LUC7 like 3 pre-mRNA splicing factor)
- MAFG (MAF bZIP transcription factor G)
- MAPK1 (mitogen-activated protein kinase 1)
- MATR3 (matrin 3)
- MFSD6 (major facilitator superfamily domain containing 6)
- MIDEAS (mitotic deacetylase associated SANT domain protein)
- MINK1 (misshapen like kinase 1)
- MLLT3 (MLLT3 super elongation complex subunit)
- MRFAP1 (Morf4 family associated protein 1)
- MTF2 (metal response element binding transcription factor 2)
- MTMR6 (myotubularin related protein 6)
- MTURN (maturin, neural progenitor differentiation regulator homolog)
- MYH9 (myosin heavy chain 9)
- MYO18A (myosin XVIIIA)
- MYPN (myopalladin)
- NAA50 (N-alpha-acetyltransferase 50, NatE catalytic subunit)
- NDUFA7 (NADH:ubiquinone oxidoreductase subunit A7)
- NECTIN4 (nectin cell adhesion molecule 4)
- NEURL1B (neuralized E3 ubiquitin protein ligase 1B)
- NFE2L1 (NFE2 like bZIP transcription factor 1)
- NIPSNAP2 (nipsnap homolog 2)
- NLN (neurolysin)
- NOVA1 (NOVA alternative splicing regulator 1)
- NOVA2 (NOVA alternative splicing regulator 2)
- ODC1 (ornithine decarboxylase 1)
- PBX1 (PBX homeobox 1)
- PEX13 (peroxisomal biogenesis factor 13)
- PIM3 (Pim-3 proto-oncogene, serine/threonine kinase)
- PIP4P2 (phosphatidylinositol-4,5-bisphosphate 4-phosphatase 2)
- PLA2G15 (phospholipase A2 group XV)
- POFUT1 (protein O-fucosyltransferase 1)
- PON2 (paraoxonase 2)
- PRKCSH (PRKCSH beta subunit of glucosidase II)
- PSKH1 (protein serine kinase H1)
- PTMA (prothymosin alpha)
- PTPN11 (protein tyrosine phosphatase non-receptor type 11)
- PTPRU (protein tyrosine phosphatase receptor type U)
- PXMP4 (peroxisomal membrane protein 4)
- RNF139 (ring finger protein 139)
- RNF167 (ring finger protein 167)
- RRM2B (ribonucleotide reductase regulatory TP53 inducible subunit M2B)
- SCD (stearoyl-CoA desaturase)
- SCN8A (sodium voltage-gated channel alpha subunit 8)
- SCOC (short coiled-coil protein)
- SEPHS1 (selenophosphate synthetase 1)
- SH3BP5 (SH3 domain binding protein 5)
- SLC25A3 (solute carrier family 25 member 3)
- SMARCC1 (SWI/SNF related BAF chromatin remodeling complex subunit C1)
- SRSF1 (serine and arginine rich splicing factor 1)
- STX12 (syntaxin 12)
- SZRD1 (SUZ RNA binding domain containing 1)
- TAOK1 (TAO kinase 1)
- TCOF1 (treacle ribosome biogenesis factor 1)
- TGOLN2 (trans-golgi network protein 2)
- TNRC6B (trinucleotide repeat containing adaptor 6B)
- TSC22D2 (TSC22 domain family member 2)
- TSPAN14 (tetraspanin 14)
- UBE2K (ubiquitin conjugating enzyme E2 K)
- ULK2 (unc-51 like autophagy activating kinase 2)
- USB1 (U6 snRNA biogenesis phosphodiesterase 1)
- USP1 (ubiquitin specific peptidase 1)
- VEZF1 (vascular endothelial zinc finger 1)
- WBP11 (WW domain binding protein 11)
- WEE1 (WEE1 G2 checkpoint kinase)
- YPEL3 (yippee like 3)
- ZNF827 (zinc finger protein 827)
